# gga-miR-1635

Organism: Gallus gallus
Source: miRDB v6.0
Method: targets predicted by MirTarget, scored from 50 to 100; a score above 80 is most likely real

Predicted targets, score 80 to 90 (38):
- E2F4 (E2F transcription factor 4)
- SLTM (SAFB like transcription modulator)
- ZNF407 (zinc finger protein 407)
- LMO4 (LIM domain only 4)
- USP33 (ubiquitin specific peptidase 33)
- MAGI2 (membrane associated guanylate kinase, WW and PDZ domain containing 2)
- CPLX2 (complexin 2)
- ZNF639 (zinc finger protein 639)
- OTUD7A (OTU deubiquitinase 7A)
- TBL3 (transducin beta like 3)
- CBP1A1 (corneous beta protein family 1 subfamily A member 1)
- AMBRA1 (autophagy and beclin 1 regulator 1)
- PRICKLE2 (prickle planar cell polarity protein 2)
- AGAP1 (ArfGAP with GTPase domain, ankyrin repeat and PH domain 1)
- PITPNM2 (phosphatidylinositol transfer protein membrane associated 2)
- UROS (uroporphyrinogen III synthase)
- CNOT9 (CCR4-NOT transcription complex subunit 9)
- MYNN (myoneurin)
- EIF4G2 (eukaryotic translation initiation factor 4 gamma 2)
- PKP1 (plakophilin 1)
- SLC25A42 (solute carrier family 25 member 42)
- NRTN (neurturin)
- FBRSL1 (fibrosin like 1)
- PBX3 (PBX homeobox 3)
- SLC35A4 (solute carrier family 35 member A4)
- CTCF (CCCTC-binding factor)
- ASB10 (ankyrin repeat and SOCS box containing 10)
- SLC38A12 (solute carrier family 38 member 12)
- GFAP (glial fibrillary acidic protein)
- MYL3 (myosin, light chain 3, alkali; ventricular, skeletal, slow)
- SGTA (small glutamine rich tetratricopeptide repeat containing alpha)
- SORL1 (sortilin related receptor 1)
- TNFSF10 (tumor necrosis factor superfamily member 10)
- LEMD2 (LEM domain containing 2)
- TRADD (TNFRSF1A associated via death domain)
- ONECUT2 (one cut homeobox 2)
- NAT8L (N-acetyltransferase 8 like)
- POM121C (POM121 transmembrane nucleoporin C)

Predicted targets, score 90 to 100 (17):
ALPI ANKS1A ASIC1 DSP EFNB1 EPHA8 FZD5 GDPD5 HPCAL1 KCNQ1 KIAA0232 LIMK2 MEIKIN NEURL1 PLAGL2 RHOG2 TP53INP2

Transcript models since retired from RefSeq, score 80 or more (48):
XM_015278481, XM_015282080, NM_001012921, XM_015275740, XM_015300127, XM_015280086, XM_004943257, XM_015275217, XM_015274308, XM_004941933, XM_015288648, XM_015278479, XM_424684, XM_015278483, XM_015276024, XM_015278478, XM_015299764, XM_015298865, XM_015280977, XM_015275602, XM_015275742, XM_015275741, XM_015278910, XM_015275671, XM_015275218,
XM_015278482, XM_015282424, XM_015275222, XM_015275744, XM_015302604, XM_015278480, XM_422275, XM_015275746, XM_015300124, XM_015296596, XM_015275747, XM_015279003, XM_015297030, XM_015296458, XM_015293540, XM_425749, XM_015282427, XM_015275220, XM_015278903, XM_420237, XM_015279004, XM_015275221, XM_015298993
